2010315B03Rik
Mus musculus, miEAA, miRTarBase mature

microRNAs (11):
mmu-miR-10a-5p, mmu-miR-10b-5p, mmu-miR-1955-5p, mmu-miR-298-5p, mmu-miR-3082-5p, mmu-miR-3102-5p, mmu-miR-339-5p, mmu-miR-546, mmu-miR-706, mmu-miR-709, mmu-miR-876-5p
